# regulation of receptor signaling pathway via JAK-STAT

Organism: Homo sapiens
Source: Gene Ontology annotations
Aspect: biological process
Evidence codes: IBA biological aspect of ancestor; IDA direct assay; IEA electronic annotation; ISS sequence or structural similarity; TAS traceable author statement

Any process that modulates the frequency, rate or extent of receptor signaling via JAK-STAT.

Genes annotated directly (8):
- HES1 (hes family bHLH transcription factor 1): involved in, ISS; IEA
- PIGU (phosphatidylinositol glycan anchor biosynthesis class U): involved in, IDA PMID:15034568
- JAK3 (Janus kinase 3): involved in, TAS PMID:19290934
- MST1 (macrophage stimulating 1): involved in, IBA
- JAK2 (Janus kinase 2): involved in, ISS
- DOT1L (DOT1 like histone lysine methyltransferase): involved in, IDA PMID:22002246
- MST1L (macrophage stimulating 1 like (pseudogene)): involved in, IBA
- EGF (epidermal growth factor): involved in, ISS; IEA

Genes annotated directly: involved in, IEA (4):
IFNAR1, EPHB2, RAC1, IFNAR2

Further genes annotated to more specific terms (69):
- CISH (cytokine inducible SH2 containing protein)
- CAMK2A (calcium/calmodulin dependent protein kinase II alpha)
- PIAS4 (protein inhibitor of activated STAT 4)
- CSH2 (chorionic somatomammotropin hormone 2)
- CSHL1 (chorionic somatomammotropin hormone like 1)
- ERBB4 (erb-b2 receptor tyrosine kinase 4)
- GH1 (growth hormone 1)
- PTK2B (protein tyrosine kinase 2 beta)
- IFNL1 (interferon lambda 1)
- IL12A (interleukin 12A)
- IL12RB1 (interleukin 12 receptor subunit beta 1)
- LEP (leptin)
- IL5 (interleukin 5)
- PTK6 (protein tyrosine kinase 6)
- GBP7 (guanylate binding protein 7)
- WDR48 (WD repeat domain 48)
- CAV1 (caveolin 1)
- OCIAD1 (OCIA domain containing 1)
- KIT (KIT proto-oncogene, receptor tyrosine kinase)
- IL23R (interleukin 23 receptor)
- SOCS1 (suppressor of cytokine signaling 1)
- GH2 (growth hormone 2)
- PARP14 (poly(ADP-ribose) polymerase family member 14)
- ADIPOR1 (adiponectin receptor 1)
- IL23A (interleukin 23 subunit alpha)
- SOCS3 (suppressor of cytokine signaling 3)
- LEPROT (leptin receptor overlapping transcript)
- PIAS1 (protein inhibitor of activated STAT 1)
- GHR (growth hormone receptor)
- OCIAD2 (OCIA domain containing 2)
- NOTCH1 (notch receptor 1)
- MIR146A (microRNA 146a)
- SH2B3 (SH2B adaptor protein 3)
- F2 (coagulation factor II, thrombin)
- PRLR (prolactin receptor)
- HMGA2 (high mobility group AT-hook 2)
- IL12RB2 (interleukin 12 receptor subunit beta 2)
- F2R (coagulation factor II thrombin receptor)
- CPAP (centrosome assembly and centriole elongation protein)
- PIBF1 (progesterone immunomodulatory binding factor 1)
- IL10 (interleukin 10)
- MIR9-1 (microRNA 9-1)
- CALM1 (calmodulin 1)
- EP300 (EP300 lysine acetyltransferase)
- IL6 (interleukin 6)
- MIR221 (microRNA 221)
- PTPN2 (protein tyrosine phosphatase non-receptor type 2)
- CSH1 (chorionic somatomammotropin hormone 1)
- IL2RG (interleukin 2 receptor subunit gamma)
- PRL (prolactin)
- CYP1B1 (cytochrome P450 family 1 subfamily B member 1)
- USP1 (ubiquitin specific peptidase 1)
- IL7R (interleukin 7 receptor)
- PIAS3 (protein inhibitor of activated STAT 3)
- IL12B (interleukin 12B)
- NF2 (NF2, moesin-ezrin-radixin like (MERLIN) tumor suppressor)
- HES5 (hes family bHLH transcription factor 5)
- CRLF3 (cytokine receptor like factor 3)
- BCL3 (BCL3 transcription coactivator)
- IL10RB (interleukin 10 receptor subunit beta)
- SOCS2 (suppressor of cytokine signaling 2)
- HGS (hepatocyte growth factor-regulated tyrosine kinase substrate)
- PTPRC (protein tyrosine phosphatase receptor type C)
- IL26 (interleukin 26)
- IL10RA (interleukin 10 receptor subunit alpha)
- CSF2RA (colony stimulating factor 2 receptor subunit alpha)
- IL7 (interleukin 7)
- PIAS2 (protein inhibitor of activated STAT 2)
- VHL (von Hippel-Lindau tumor suppressor)

Identifier: GO:0046425
Parent terms: is a regulation of receptor signaling pathway via STAT
Regulates: regulates cell surface receptor signaling pathway via JAK-STAT
Child terms with annotated genes: negative regulation of receptor signaling pathway via JAK-STAT (27); positive regulation of receptor signaling pathway via JAK-STAT (47)
